Organism: Mus musculus
Source: miEAA, miRBase Seed family mature

microRNAs (2):
- mmu-miR-6914-5p
- mmu-miR-6904-5p

microRNA set: CCUGGGG
